Organism: Danio rerio
Source: Alliance of Genome Resources disease annotations
Evidence codes: IEA electronic annotation

Associated genes (8):
- atp7a (ATPase copper transporting alpha): implicated via orthology, IEA based on ATP7A (Hsa)
- efemp1 (EGF-like fibulin extracellular matrix protein 1): implicated via orthology, IEA based on EFEMP1 (Hsa)
- efemp2a (EGF-like fibulin extracellular matrix protein 2a): implicated via orthology, IEA based on Efemp2 (Mmu)
- efemp2b (EGF-like fibulin extracellular matrix protein 2b): implicated via orthology, IEA based on Efemp2 (Mmu)
- elna (elastin a): implicated via orthology, IEA based on ELN (Hsa)
- elnb (elastin b): implicated via orthology, IEA based on ELN (Hsa)
- fbln5 (fibulin 5): implicated via orthology, IEA based on FBLN5 (Hsa), Fbln5 (Mmu)
- ltbp1 (latent transforming growth factor beta binding protein 1): implicated via orthology, IEA based on LTBP1 (Hsa)

Further genes annotated to more specific terms (12):
- mapre2 (microtubule-associated protein, RP/EB family, member 2)
- tubb5 (tubulin, beta 5)
- atp6v1e1b (ATPase H+ transporting V1 subunit E1b)
- atp7b (ATPase copper transporting beta)
- atp6v1aa (ATPase H+ transporting V1 subunit Aa)
- atp6v1ab (ATPase H+ transporting V1 subunit Ab)
- atp6v0a2a (ATPase H+ transporting V0 subunit a2a)
- atp6v0a2b (ATPase H+ transporting V0 subunit a2b)
- pycr1a (pyrroline-5-carboxylate reductase 1a)
- atp6v1e1a (ATPase H+ transporting V1 subunit E1a)
- aldh18a1 (aldehyde dehydrogenase 18 family, member A1)
- pycr1b (pyrroline-5-carboxylate reductase 1b)

Disease: cutis laxa
A skin disease characterized by loose, hanging, wrinkled skin lacking in elasticity.
Identifier: DOID:3144
Synonyms: dermatolysis; dermatomegaly; loose skin
Parent terms: is a connective tissue disease; is a Genetic Skin Diseases
Child terms with annotated genes: autosomal dominant cutis laxa (4); occipital horn syndrome (2); wrinkly skin syndrome (2); multiple benign circumferential skin creases on limbs (2); Autosomal Recessive Cutis Laxa (12)
